GO term: transcription by RNA polymerase I
Species: Danio rerio
Database: Gene Ontology annotations
Description: The synthesis of RNA from a DNA template by RNA polymerase I (RNAP I), originating at an RNAP I promoter.
Identifier: GO:0006360
Synonyms: transcription from Pol I promoter; transcription from RNA polymerase I promoter
Parent terms: is a DNA-templated transcription
Child terms with annotated genes: transcription initiation at RNA polymerase I promoter (5); transcription elongation by RNA polymerase I (2); termination of RNA polymerase I transcription (4); nucleolar large rRNA transcription by RNA polymerase I (1)
Aspect: biological process
Evidence codes: IBA biological aspect of ancestor; IEA electronic annotation

Genes annotated directly (2):
- ubtf (upstream binding transcription factor): involved in, IBA
- spty2d1 (SPT2 chromatin protein domain containing 1): involved in, IBA

Genes annotated directly: involved in, IEA (6):
rrn3 taf1c taf1b taf1a pho polr1g

Further genes annotated to more specific terms (6):
- ttf1.4 (transcription termination factor 1, tandem duplicate 4)
- cavin1a (caveolae associated protein 1a)
- polr1f (RNA polymerase I subunit F)
- ttf1.5 (transcription termination factor 1, tandem duplicate 5)
- ttf1.6 (transcription termination factor 1, tandem duplicate 6)
- polr1d (RNA polymerase I and III subunit D)
